Disease: hypoparathyroidism-deafness-renal disease syndrome
Species: Homo sapiens
Database: GenCC gene-disease validity submissions
Identifier: MONDO:0007797

Genes (1):
- GATA3 (GATA binding protein 3): definitive (autosomal dominant, ClinGen) PMID:7550312 PMID:10935639; strong (autosomal dominant, Labcorp Genetics (formerly Invitae)) PMID:7550312 PMID:10835639; supportive (autosomal dominant, Orphanet) PMID:10935639 PMID:21120445; definitive (autosomal dominant, G2P) PMID:10935639 PMID:11389161; 1 more
